# nucleotide-sugar biosynthetic process

Organism: Drosophila melanogaster
Source: Gene Ontology annotations
Aspect: biological process
Evidence codes: IEA electronic annotation

The chemical reactions and pathways resulting in the formation of nucleotide-sugars, any nucleotide-carbohydrate in which the distal phosphoric residue of a nucleoside 5'-diphosphate is in glycosidic linkage with a monosaccharide or monosaccharide derivative.

Genes annotated directly (1):
- Gmer (GDP-4-keto-6-deoxy-D-mannose 3,5-epimerase/4-reductase): involved in, IEA

Further genes annotated to more specific terms (22):
CG15771, Csas, Gale, Galk, Galt, Gfat1, Gfat2, Gmd, Gmppa, Gmppb, Gnpnat, Hex-A, mmy, Mpi, Nagk, NANS, nst, Oscillin, Pmm2, sgl, UGP, Uxs

Identifier: GO:0009226
Synonyms: nucleotide-sugar anabolism; nucleotide-sugar biosynthesis; nucleotide-sugar formation; nucleotide-sugar synthesis
Parent terms: is a nucleotide-sugar metabolic process; is a carbohydrate derivative biosynthetic process; is a nucleoside phosphate biosynthetic process
Child terms with annotated genes: UDP-N-acetylglucosamine biosynthetic process (8); CMP-N-acetylneuraminate biosynthetic process (3); UDP-glucuronate biosynthetic process (1); GDP-mannose biosynthetic process (5); UDP-N-acetylgalactosamine biosynthetic process (1); UDP-D-xylose biosynthetic process (1); GDP-L-fucose biosynthetic process (2); UDP-galactose biosynthetic process (3); UDP-alpha-D-glucose biosynthetic process (2)
